Organism: Homo sapiens
Source: Harmonizome dataset PFOCR Pathway Figure Associations 2024
Set type: pathway
Association: protein-pathway associations extracted from figures in published literature
Measurement: association by literature curation

Genes (7):
ELK1, GAB2, GRB2, IRS1, RAF1, SOST, SRF

Set: PMC1892100__F1
Image showing the human insulin signaling pathway from BioCarta (Pathway Figure Optical Character Recognition, )
Study: PMC1892100
Link: https://pfocr.wikipathways.org/figures/PMC1892100__F1.html
